microRNA set: RP11-365P13.3
Species: Homo sapiens
Database: miEAA, NPInter mature

microRNAs (24):
- hsa-miR-103a-2-5p
- hsa-miR-106a-3p
- hsa-miR-106b-3p
- hsa-miR-130a-3p
- hsa-miR-130b-3p
- hsa-miR-139-3p
- hsa-miR-152-3p
- hsa-miR-20b-3p
- hsa-miR-216a-3p
- hsa-miR-221-3p
- hsa-miR-301a-3p
- hsa-miR-301b-3p
- hsa-miR-3666
- hsa-miR-3681-3p
- hsa-miR-410-3p
- hsa-miR-424-5p
- hsa-miR-4295
- hsa-miR-454-3p
- hsa-miR-495-3p
- hsa-miR-519d-3p
- hsa-miR-526b-3p
- hsa-miR-542-3p
- hsa-miR-5688
- hsa-miR-93-3p
